Organism: Homo sapiens
Source: Harmonizome dataset DisGeNET Gene-Phenotype Associations
Set type: phenotype
Association: gene-phenotype associations curated from genetic association studies
Measurement: genetic association by data aggregation from genome-wide association and other genetic association studies

Genes (14):
- APP (amyloid beta precursor protein)
- AR (androgen receptor)
- AVP (arginine vasopressin)
- COMT (catechol-O-methyltransferase)
- FLT4 (fms related receptor tyrosine kinase 4)
- HTR2C (5-hydroxytryptamine receptor 2C)
- OXTR (oxytocin receptor)
- PDE5A (phosphodiesterase 5A)
- PKD2L1 (polycystin 2 like 1, transient receptor potential cation channel)
- PRL (prolactin)
- SHBG (sex hormone binding globulin)
- SLC6A3 (solute carrier family 6 member 3)
- SLC6A4 (solute carrier family 6 member 4)
- VIP (vasoactive intestinal peptide)

Gene list: Premature Ejaculation
Link: https://www.disgenet.org/browser/0/1/0/C0033038
